# Danusertib

Organism: Homo sapiens
Source: DSigDB
Evidence: PubChem bioassay activity

Targets (1):
- YES1 (YES proto-oncogene 1, Src family tyrosine kinase): Potency 0.0049 uM; Potency 0.0097 uM
